# positive regulation of MAPK cascade

Organism: Candida dubliniensis CD36
Source: Gene Ontology annotations
Aspect: biological process
Evidence codes: IEA electronic annotation

Any process that activates or increases the frequency, rate or extent of signal transduction mediated by the MAPK cascade.

Genes annotated directly (1):
- CD36_15810 (uncharacterized protein): acts upstream of or within, IEA

Further genes annotated to more specific terms (6):
- CHK1 (Chk1p)
- RAS1 (Ras family GTPase)
- CSC25 (Ras family guanine nucleotide exchange factor)
- CST20 (mitogen-activated protein kinase kinase kinase kinase)
- SSK1 (mitogen-activated protein kinase kinase kinase)
- TDH3 (glyceraldehyde-3-phosphate dehydrogenase (phosphorylating))

Identifier: GO:0043410
Synonyms: positive regulation of MAP kinase cascade; positive regulation of MAP kinase kinase kinase cascade; positive regulation of MAPKKK cascade; positive regulation of mitogen activated protein kinase kinase kinase cascade; positive regulation of mitogen-activated protein kinase cascade; positive regulation of mitogen-activated protein kinase kinase kinase cascade
Parent terms: is a regulation of MAPK cascade; is a positive regulation of intracellular signal transduction
Regulates: positively regulates MAPK cascade
Child terms with annotated genes: positive regulation of pheromone response MAPK cascade (3); positive regulation of p38MAPK cascade (3)
